calcium-activated cation channel activity
Macaca mulatta, Gene Ontology annotations

Enables the transmembrane transfer of an inorganic cation by a channel that opens when a calcium cation has been bound by the channel complex or one of its constituent parts.

Identifier: GO:0005227
Synonyms: calcium activated cation channel activity
Parent terms: is a monoatomic ion-gated channel activity; is a ligand-gated monoatomic cation channel activity
Child terms with annotated genes: calcium-activated potassium channel activity (11)
Aspect: molecular function
Evidence codes: IBA biological aspect of ancestor; IEA electronic annotation

Genes annotated directly (2):
- TRPM4 (transient receptor potential cation channel subfamily M member 4): enables, IBA; IEA
- TRPM5 (transient receptor potential cation channel subfamily M member 5): enables, IBA; IEA

Genes annotated directly: enables, IEA; IBA (5):
ANO10, ANO6, TMEM63A, TMEM63B, TMEM63C

Genes annotated directly: enables, IEA (6):
- ANO1 (anoctamin 1)
- CALHM1 (calcium homeostasis modulator 1)
- CATSPER1 (cation channel sperm associated 1)
- CATSPER2 (cation channel sperm associated 2)
- CATSPER4 (cation channel sperm associated 4)
- PKD2L1 (polycystin 2 like 1, transient receptor potential cation channel)

Further genes annotated to more specific terms (10):
KCNK18 KCNMB4 KCNMB1 KCNMA1 KCNN1 KCNN2 KCNN4 KCNN3 KCNMB3 KCNMB2
